# HTRA2

Organism: Homo sapiens
Source: Harmonizome dataset Pathway Commons Protein-Protein Interactions
Set type: interacting protein
Association: protein-protein associations from low-throughput or high-throughput protein-protein interaction data
Measurement: association by data aggregation

HtrA serine peptidase 2. This gene encodes a serine protease. The protein has been localized in the endoplasmic reticulum and interacts with an alternatively spliced form of mitogen-activated protein kinase 14. The protein has also been localized to the mitochondria with release to the cytosol following apoptotic stimulus. The protein is thought to induce apoptosis by binding the apoptosis inhibitory protein baculoviral IAP repeat-containing 4. Nuclear localization of this protein has also been observed. Alternate splicing of this gene results in two transcript variants encoding different isoforms. Additional transcript variants have been described, but their full-length sequences have not been determined. [provided by RefSeq, Jul 2008] (NCBI Entrez Gene Database, 27429)

Genes (58):
- VPS4B (vacuolar protein sorting 4 homolog B)
- CSN1S1 (casein alpha s1)
- MAPK13 (mitogen-activated protein kinase 13)
- MAPK3 (mitogen-activated protein kinase 3)
- TUBB6 (tubulin beta 6 class V)
- AKT1 (AKT serine/threonine kinase 1)
- CDK5 (cyclin dependent kinase 5)
- OPA1 (OPA1 mitochondrial dynamin like GTPase)
- PINK1 (PTEN induced kinase 1)
- HSD17B10 (hydroxysteroid 17-beta dehydrogenase 10)
- HAX1 (HCLS1 associated protein X-1)
- NADK2 (NAD kinase 2, mitochondrial)
- UBC (ubiquitin C)
- BIRC2 (baculoviral IAP repeat containing 2)
- HPDL (4-hydroxyphenylpyruvate dioxygenase like)
- BIRC3 (baculoviral IAP repeat containing 3)
- VIM (vimentin)
- TBK1 (TANK binding kinase 1)
- TUBB (tubulin beta class I)
- DIABLO (diablo IAP-binding mitochondrial protein)
- AKT2 (AKT serine/threonine kinase 2)
- ALDH1A2 (aldehyde dehydrogenase 1 family member A2)
- MAPK14 (mitogen-activated protein kinase 14)
- HNF4A (hepatocyte nuclear factor 4 alpha)
- PEA15 (proliferation and apoptosis adaptor protein 15)
- GOLGA3 (golgin A3)
- LATS1 (large tumor suppressor kinase 1)
- USP7 (ubiquitin specific peptidase 7)
- CDC40 (cell division cycle 40)
- CSN2 (casein beta)
- MAPK12 (mitogen-activated protein kinase 12)
- CAD (carbamoyl-phosphate synthetase 2, aspartate transcarbamylase, and dihydroorotase)
- TANK (TRAF family member associated NFKB activator)
- PAG1 (phosphoprotein membrane anchor with glycosphingolipid microdomains 1)
- APP (amyloid beta precursor protein)
- PDXDC1 (pyridoxal dependent decarboxylase domain containing 1)
- TRAF2 (TNF receptor associated factor 2)
- BIRC6 (baculoviral IAP repeat containing 6)
- PRKN (parkin RBR E3 ubiquitin protein ligase)
- ACTA1 (actin alpha 1, skeletal muscle)
- CAP1 (cyclase associated actin cytoskeleton regulatory protein 1)
- TIMM9 (translocase of inner mitochondrial membrane 9)
- NDUFV1 (NADH:ubiquinone oxidoreductase core subunit V1)
- CDK1 (cyclin dependent kinase 1)
- XIAP (X-linked inhibitor of apoptosis)
- PSEN1 (presenilin 1)
- AREL1 (apoptosis resistant E3 ubiquitin protein ligase 1)
- RNPS1 (RNA binding protein with serine rich domain 1)
- TNFRSF14 (TNF receptor superfamily member 14)
- TRIM28 (tripartite motif containing 28)
- APC (APC regulator of Wnt signaling pathway)
- TUBA1A (tubulin alpha 1a)
- GSK3B (glycogen synthase kinase 3 beta)
- EEF1A1 (eukaryotic translation elongation factor 1 alpha 1)
- MAPK11 (mitogen-activated protein kinase 11)
- BIRC7 (baculoviral IAP repeat containing 7)
- NDUFA13 (NADH:ubiquinone oxidoreductase subunit A13)
- EIF4G1 (eukaryotic translation initiation factor 4 gamma 1)

Link: http://www.ncbi.nlm.nih.gov/gene/27429
